Organism: Homo sapiens
Source: DSigDB
Evidence: text mining of abstracts

Genes named with it (1):
- AATF (apoptosis antagonizing transcription factor): PMID 24989628, 21309961, 20370805, 24588972, 22994614, 21274348

Compound: oxybutynin
